MP:0008502 increased IgG3 level
Mus musculus, Enrichr library MGI Mammalian Phenotype 2017

Set type: genes associated with a phenotype

Genes (23):
- Dlk1 (delta like non-canonical Notch ligand 1)
- Cd1d1 (CD1d1 antigen)
- Cd81 (CD81 antigen)
- Lck (lck proto-oncogene, Src family tyrosine kinase)
- Fcgr2b (Fc receptor, IgG, low affinity IIb)
- Rgs13 (regulator of G-protein signaling 13)
- Tnip1 (TNFAIP3 interacting protein 1)
- Birc3 (baculoviral IAP repeat-containing 3)
- Sh2b2 (SH2B adaptor protein 2)
- Ch25h (cholesterol 25-hydroxylase)
- Siae (sialic acid acetylesterase)
- Samsn1 (SAM domain, SH3 domain and nuclear localization signals, 1)
- Tyrobp (TYRO protein tyrosine kinase binding protein)
- Fas (Fas cell surface death receptor)
- Abcb1b (ATP-binding cassette, sub-family B member 1B)
- Cd40 (CD40 antigen)
- Pdcd1 (programmed cell death 1)
- Lgals2 (lectin, galactose-binding, soluble 2)
- Ptpn22 (protein tyrosine phosphatase, non-receptor type 22 (lymphoid))
- Il13ra1 (interleukin 13 receptor, alpha 1)
- Pip4k2c (phosphatidylinositol-5-phosphate 4-kinase, type II, gamma)
- Esr1 (estrogen receptor 1 (alpha))
- Tnfrsf21 (tumor necrosis factor receptor superfamily, member 21)
